# HP_HYPERACUSIS

Organism: Homo sapiens
Source: MSigDB 2026.2.Hs, Human Phenotype Ontology

Hyperacusis. Over-sensitivity to certain frequency ranges of sound. [PMID:14645606, PMID:14647932, PMID:31669363]

Members (27):
BAZ1B, BUD23, CLIP2, DNAJC30, EIF4H, ELN, FDXR, FKBP6, GM2A, GTF2I, GTF2IRD1, GTF2IRD2, HEXB, LIMK1, METTL27, MLXIPL, NAA60, NCF1, PPM1D, RAI1, RFC2, STX1A, TBL2, TMEM270, TRIO,
UBAP2L, VPS37D

Exact source: HP:0010780
